# resistance to chemicals: decreased (methylglyoxal)

Organism: Nakaseomyces glabratus CBS 138
Source: Candida Genome Database phenotype annotations

Genes whose perturbation gives this phenotype (1):
- SSK2 (mitogen-activated protein kinase kinase kinase SSK2): null, haploid, classical genetics PMID:17616630

Parent terms: is a resistance to chemicals: decreased
